Organism: Homo sapiens
Source: miEAA, Published cell specific mature

microRNAs (5):
hsa-miR-133b hsa-miR-206 hsa-miR-208b-3p hsa-miR-503-5p hsa-miR-615-3p

microRNA set: Cell of skeletal muscle
